# Isolated thyroid-stimulating hormone deficiency ORPHA:90674

Organism: Homo sapiens
Source: Enrichr library Orphanet Augmented 2021
Set type: genes associated with a disease
Resource: http://www.orphadata.org/

Genes (101):
- AC008984
- AC010878
- AC079325
- ADGRE3 (adhesion G protein-coupled receptor E3)
- AL672296
- ARMH2 (armadillo like helical domain containing 2)
- C11orf21 (chromosome 11 open reading frame 21)
- CABP5 (calcium binding protein 5)
- CD40LG (CD40 ligand)
- CEACAM3 (CEA cell adhesion molecule 3)
- CEACAM4 (CEA cell adhesion molecule 4)
- CLEC12A (C-type lectin domain family 12 member A)
- CLEC12B (C-type lectin domain family 12 member B)
- CLEC1B (C-type lectin domain family 1 member B)
- CLEC4D (C-type lectin domain family 4 member D)
- CMTM2 (CKLF like MARVEL transmembrane domain containing 2)
- CNBD1 (cyclic nucleotide binding domain containing 1)
- CSF2RBP1 (CSF2RB pseudogene 1)
- CSNK1A1L (casein kinase 1 alpha 1 like)
- CXCR1 (C-X-C motif chemokine receptor 1)
- CXCR2 (C-X-C motif chemokine receptor 2)
- CYP4F10P (cytochrome P450 family 4 subfamily F member 10, pseudogene)
- DEFA1 (defensin alpha 1)
- DEFA1B (defensin alpha 1B)
- DEFA3 (defensin alpha 3)
- DEFA4 (defensin alpha 4)
- DPRXP2 (divergent-paired related homeobox pseudogene 2)
- DYTN (dystrotelin)
- FCGR3B (Fc gamma receptor IIIb)
- FLT1P1 (FLT1 pseudogene 1)
- FPR1 (formyl peptide receptor 1)
- GLULP5 (glutamate-ammonia ligase pseudogene 5)
- GNLY (granulysin)
- GOLGA5P1 (golgin A5 pseudogene 1)
- GP9 (glycoprotein IX platelet)
- GZMH (granzyme H)
- HAUS1P1 (HAUS augmin like complex subunit 1 pseudogene 1)
- HSPE1P18 (heat shock protein family E (Hsp10) member 1 pseudogene 18)
- IL18RAP (interleukin 18 receptor accessory protein)
- IL5RA (interleukin 5 receptor subunit alpha)
- KLRB1 (killer cell lectin like receptor B1)
- KLRF1 (killer cell lectin like receptor F1)
- LARP1BP2 (LARP1B pseudogene 2)
- LIPN (lipase family member N)
- LY6G6E (lymphocyte antigen 6 family member G6E (pseudogene))
- LY6G6F (lymphocyte antigen 6 family member G6F)
- MAX (MYC associated transcriptional regulator X)
- MED6P1 (mediator complex subunit 6 pseudogene 1)
- MNDA (myeloid cell nuclear differentiation antigen)
- MTCO2P33 (MT-CO2 pseudogene 33)
- MTCO2P5 (MT-CO2 pseudogene 5)
- MTCO3P5 (MT-CO3 pseudogene 5)
- MTND3P9 (MT-ND3 pseudogene 9)
- MTND4LP12 (MT-ND4L pseudogene 12)
- MTND4P22 (MT-ND4 pseudogene 22)
- NLRP9P1 (NLR family pyrin domain containing 9 pseudogene 1)
- NME8 (NME/NM23 family member 8)
- OR10AA1P (olfactory receptor family 10 subfamily AA member 1 pseudogene)
- OR52B3P (olfactory receptor family 52 subfamily B member 3 pseudogene)
- OR52B4 (olfactory receptor family 52 subfamily B member 4)
- OR52K1 (olfactory receptor family 52 subfamily K member 1)
- OR52K2 (olfactory receptor family 52 subfamily K member 2)
- OR52K3P (olfactory receptor family 52 subfamily K member 3 pseudogene)
- OR52M2P (olfactory receptor family 52 subfamily M member 2 pseudogene)
- OR6K6 (olfactory receptor family 6 subfamily K member 6)
- OR6N1 (olfactory receptor family 6 subfamily N member 1)
- OR6N2 (olfactory receptor family 6 subfamily N member 2)
- PADI4 (peptidyl arginine deiminase 4)
- PF4 (platelet factor 4)
- PF4V1 (platelet factor 4 variant 1)
- PPBP (pro-platelet basic protein)
- PROK2 (prokineticin 2)
- PTCRA (pre T cell antigen receptor alpha)
- PTGDR (prostaglandin D2 receptor)
- PTP4A2P2 (PTP4A2 pseudogene 2)
- PTTG2 (pituitary tumor-transforming 2)
- RCBTB2P1 (RCC1 and BTB domain containing protein 2 pseudogene 1)
- RGS18 (regulator of G protein signaling 18)
- RGS2 (regulator of G protein signaling 2)
- RPL9P33 (ribosomal protein L9 pseudogene 33)
- RPS12P24 (ribosomal protein S12 pseudogene 24)
- RPS29P12 (ribosomal protein S29 pseudogene 12)
- RXFP2 (relaxin family peptide receptor 2)
- S100A12 (S100 calcium binding protein A12)
- S100Z (S100 calcium binding protein Z)
- SAMD3 (sterile alpha motif domain containing 3)
- SIGLEC7 (sialic acid binding Ig like lectin 7)
- SIRPD (signal regulatory protein delta)
- TAS2R40 (taste 2 receptor member 40)
- TMEM71 (transmembrane protein 71)
- TRAT1 (T cell receptor associated transmembrane adaptor 1)
- TRBV28 (T cell receptor beta variable 28)
- TRDJ4 (T cell receptor delta joining 4)
- TREML1 (triggering receptor expressed on myeloid cells like 1)
- TREML4 (triggering receptor expressed on myeloid cells like 4)
- TREML5P (triggering receptor expressed on myeloid cells like 5, pseudogene)
- TSHB (thyroid stimulating hormone subunit beta)
- TSPAN16 (tetraspanin 16)
- TSPAN2 (tetraspanin 2)
- TUBB1 (tubulin beta 1 class VI)
- VNN2 (vanin 2)
